superficial stratum of PHyB-D
Mus musculus (genes given as human orthologs), Harmonizome dataset Allen Brain Atlas Adult Mouse Brain Tissue Gene Expression Profiles

Set type: tissue
Association: gene-tissue associations by differential expression of gene across tissues
Measurement: gene expression by in situ hybridization

High expression (631):
JAG1, SCP2D1, GCGR, OR10V1, SLC24A1, GARRE1, VMO1, MAGEA10, GABRP, VASH2, PMCH, TPGS1, RNF151, LYSET, CEACAM1, BPI, XIRP2, BHLHA15, GPR107, OR1Q1, BPGM, CABYR, C11orf52, L3MBTL1, SLC35F5,
PDCD11, HCRT, RETREG1, ICAM4, DYNLT1, TENT5A, PARP3, JARID2, SHISA4, RALGDS, C6orf15, HSD3B2, IGHMBP2, CWC15, PAFAH2, ASF1A, EPPIN-WFDC6, PLEKHA3, CERS4, SCARA5, CAVIN3, ARHGAP45, POLR3D, RHEBL1, DPAGT1,
RASL12, DDRGK1, LENG1, BORA, CMTM7, CD200R1, RBBP9, TLR6, MYL6B, TTLL3, RNF24, CDC42EP2, RFX4, AZI2, NADSYN1, INTS9, NEMP1, ZSCAN12, CDCA3, CHSY1, HSDL1, TNFRSF17, MACROD1, TMEM179, KCNJ16,
IAPP, LUC7L, AMHR2, CNOT10, LCK, ITPRIPL1, PGAP1, ACTBL2, CCNB3, UCKL1, IGF2, CD5, RANBP17, RAB7B, FZD6, SLC51A, EAF2, MAGT1, CCDC93, KRT34, ELK4, AREG, GBA1, TOPBP1, DPT,
LGALS2, CDT1, NUDT1, CHST3, ASCL1, APLF, DUSP19, TMC2, MMP2, RPA3, IFRD2, GLYAT, ZNF316, THEM5, CLDN4, LAP3, GRN, RSL24D1, SLPI, LRRC42, FCRL5, ATP12A, PQBP1, ART4, SLC25A32,
LMBR1, NTMT1, TMUB1, DCAF10, SPATA6, GPR33, TEPSIN, AZGP1, REEP6, POLE3, F2RL1, ARMCX3, QPCT, ZCRB1, FAT1, TMEM59L, PRCC, DCAF17, CLDN6, PIK3C2A, TOR1B, CSRP1, SNCAIP, THAP4, DDX39B,
PDIA2, PAN3, HLCS, ZCCHC9, PAF1, TBX2, MSR1, EXOC6, GIN1, LYPD3, FAABTP, FBXL4, DRC4, HUS1B, ATP6V1B1, OTOA, SHD, RNASE13, VWA1, CLCA2, TMEM100, CYB5D2, NATD1, ZMAT5, VPS50,
NPM2, LRAT, TSPAN2, NVL, SMIM23, SET, LMO1, BFSP2, TMCO6, SLC3A1, ASPN, STYXL1, KLHDC9, PTPN23, TRHR, SLC29A3, AMACR, ERGIC2, TACC3, HHIPL1, GALK1, CD8B, MPG, PIK3R2, TGFB1I1,
WBP4, OTUD7B, ANKRD49, GUF1, ADAD2, UBE2T, TCERG1L, PWWP2B, KRT14, YIPF4, ITIH1, ANKRD11, LAIR1, MUC13, RRS1, AKT1S1, DEPP1, BTN2A2, MOB1A, RBMX2, CHODL, DCXR, SLC6A18, LGALS4, CYP20A1,
SKIC3, DNAJB8, CLDND2, SPON2, CARD11, RNASE10, RBM18, NME1, ADRA2A, CCKAR, PITX2, C3orf70, IRF6, ARAF, BPIFA2, CDC27, SRPK1, CRIP1, SH3TC2, ABCA13, MED29, LMBR1L, BAIAP2L1, CDH23, PRSS46P,
SPIC, ABCA9, GET3, AGMAT, BRWD3, MRTO4, ADRB2, SLC25A43, FCGR2A, DHX57, DHRS7C, WEE2, ZNF250, TNRC6A, SYK, MARCHF1, GAST, SLC15A2, ZNF43, LDOC1, N4BP2L1, PUF60, MFNG, CARF, RUBCN,
TOP1MT, CD320, ENOX2, NENF, SPTY2D1, COL9A2, SIMC1, EXO5, MPV17L2, C1orf174, FBXL21P, CETN2, HLA-DQA1, DPPA4, DNAJC24, ALG2, ALOX5AP, AP4B1, TUBB2A, RAP1GAP2, NFKBIZ, PLA2G10, MED31, PTP4A1, DDX27,
ICOS, NAPRT, EIF3M, CYB561A3, DET1, RPAP2, TMEM54, RNF144B, TMEM248, POLD1, RMI1, POLR3E, TXNDC5, ZNF839, EIF4A2, RHCG, TOR1AIP2, SNRPA1, ISCA1, CMTM8, TMEM168, TMBIM6, PACRG, TASP1, SLC25A38,
RPUSD1, LCN8, RBP4, KMT2B, GTSF1, PTDSS2, UBE3D, HOOK2, CLDN8, GTF2A2, SDSL, MRPL12, NPHP1, BRIX1, SETD1A, DENND1B, MND1, NKAIN1, MRM2, NAALAD2, ARF6, ASPRV1, DAAM1, SARDH, AQP7,
CDCP2, XPA, RPF2, ELF2, MLEC, PNMT, ZNF559-ZNF177, POLD4, BPIFB4, TMEM140, FGFBP3, SASS6, MACROH2A1, RCBTB2, FREM1, GBP4, OTX1, CEP41, RAB31, FCF1, GFY, KDM8, CBR1, BLOC1S3, TBC1D32,
TMPRSS6, PRDM15, NAT1, NUP37, TEX26, BRD3, CBX5, CBX4, SLC10A2, SCAMP2, FMC1, CDK15, TUBD1, FABP5, SLC13A3, RAI1, CNBD2, TRIM26, SPAG11B, NPC2, LAMB3, ZNF416, DCLRE1B, RPS21, ANKRD61,
ARL14EPL, SSPN, GOLGA7, ZNF483, SKA2, TES, FLRT1, LYRM2, FLVCR2, PLPP2, SYT15, OR6B1, NUCB2, MYLK, RDH16, FEZF1, TEX56P, D2HGDH, RP9, ANKRD42, UNG, PIGF, CPVL, PGLYRP1, SERP1,
ZBTB44, IL12B, ALS2CL, SPATA31F1, SYT8, ERP44, PAPSS1, RTL1, MYO1H, TLX1, TXN2, LBH, TRIM68, COQ10B, STAB1, MTERF1, TRIM54, IL4, LCMT1, SLC45A2, ADH7, SLC10A6, CWC27, GSTP1, SPATS1,
CTNNAL1, PARD6G, PSMD10, ZNF672, SEMA4D, NME3, SFT2D2, AUNIP, RAD51, TPPP, TRAPPC2L, C14orf119, CYP39A1, ARHGAP24, RPL26, YTHDF3, CD74, GAREM2, DNAI1, P2RX1, NUBPL, DTNB, CSPG5, PRR12, MCMDC2,
CRIPTO, TMPRSS3, RFC1, PNPLA2, ABCC12, FCGRT, POLR2C, CYP8B1, CDX1, AMTN, HEPACAM2, FNBP4, ZBTB48, LSM1, COG2, DCLRE1C, AGO2, MARVELD2, ADISSP, FAM151B, S100G, APOA2, ABCA1, ARPC1B, LRRN4CL,
SLC22A12, WRAP73, GPATCH2, MARCKSL1, UFSP1, TPRG1L, P2RX3, BTF3L4, TPPP3, ARHGAP36, MAGED2, NFATC2, VTI1B, ANGEL2, SYNJ1, PLEKHF1, CNPY3, CBY2, GPX8, MED7, PCDHB3, SMURF1, ELMOD2, RNF122, PAH,
OCRL, SLC7A11, FAM221A, STAT5B, MAB21L3, SGCA, SLC39A2, CYP11A1, GPM6A, ZC3H11D, LRIG3, TM9SF2, RBM17, LDLRAP1, TFB1M, BUD23, NRSN2, SEMA3D, KATNIP, CD2BP2, PGAP4, SLC16A10, PIEZO2, CENPL, PNPLA1,
RFC5, CIAO3, ASPA, TMEM9, CCDC70, MOS, ADAT2, BIK, SLAMF9, NEK5, SPIRE2, GALR1, IFFO2, MPHOSPH9, FLYWCH2, WWC2, FBLN1, UMOD, UPP2, ZBP1, HBS1L, KATNAL1, CLK1, MCM4, FLNC,
DCPH1, PLAT, INPP5D, RPS15, IL17RB, CIITA, VKORC1L1, P2RY10, SLC7A6, HERC2, SPESP1, BICRA, SLC2A5, RBL1, TAP1, BLOC1S6, RIOK2, ACTG2, MGAT1, TRAPPC2, BMX, CD1D, PLEC, SKP1, MMP9,
PAFAH1B2, LMBRD1, TFAP2E, CDH3, RWDD2B, B3GALNT1, TRIM50, TSGA10IP, OR51I1, SQSTM1, ZNF593, KDF1, NCAM1, RXFP4, TOE1, REM2, TUBG2, KCNMB3, CALML4, APPBP2, SPATA16, GARIN1B, BCS1L, ZNF235, CYREN,
CHAD, DCDC2, ZSWIM1, RARS1, PLP2, IL2RG

Low expression (716):
PIERCE1, RNF222, DNAAF6, SERINC4, JHY, ZNF277, PTGER3, CSPP1, SOX5, VPS36, FAM185A, FBXL17, DDX19A, LAPTM4B, SPTB, PRPSAP1, SLC25A44, RALGAPB, TSPYL5, TAPT1, CHM, KIF21B, ARHGEF28, LTC4S, MFSD12,
GOLPH3, GRIK4, UBE2U, C10orf53, ABCB4, CIMAP1A, NAA50, HIPK3, MXD1, CCNG2, LEMD3, SNRPD3, NAF1, CEL, CSTF1, PCLAF, MRGPRG, CHST14, MCM6, DDX49, WIZ, CFAP97, FIBCD1, IQCF5, CMTM2,
ZFP2, CATSPER1, RBBP4, SLC38A12, ZDHHC21, NKPD1, CD72, TMEM44, DUSP4, TWIST2, ETFB, SLC35D1, CXCR4, CCDC71L, TMEM256, PABPC5, B3GALT1, ZNF652, CCDC138, BIN3, ANKEF1, UTP3, HAO2, SERAC1, EXOC4,
INIP, ING3, KCP, GRB14, CCNJ, ATG12, SELENOI, CHST10, OTOG, METAP1, DHX35, SNN, PEX11B, PLAC8L1, CELSR1, HELZ, USP43, MOB3A, PSMD5, DENND3, KSR1, DNASE1L1, ZFP3, CLYBL, GID4,
LDLRAD3, NOTCH4, SS18, TUBGCP4, TBL1X, LY6G5C, TM2D2, FAM91A1, MTMR3, MRPS25, RASA2, MTHFD1, CASP16P, PRKX, FOXF2, STK36, MYCT1, ZNF667, DCDC1, GTSF1L, GREB1L, SUOX, DAO, SPPL2C, DESI2,
POLH, MYO9B, CCDC97, LIMS1, RNF20, PUS7L, TRIO, EXOC5, ATF6, ATP10A, FBXO27, PIGM, NEB, AASS, RBFOX2, ZNF519, UBE2L6, PEX26, TAF11, SPEN, PFDN4, COL4A6, RHOBTB2, MAP2K2, THAP7,
CORO2B, USP36, UMODL1, GDF10, CD207, GABPA, GPRC6A, IL2RA, ABCG8, MYOF, RTN4IP1, TLK2, GARIN5A, FZD2, ZC2HC1A, OSGEPL1, LIF, ZCCHC17, NMNAT1, TPRG1, MYOM2, ABCC1, PRPF38B, GFOD1, CNST,
PDAP1, HUS1, ACBD4, DRC11, MPP7, CD34, NTAQ1, OGG1, NPRL3, CBX6, CNTN4, NSD3, CXCR5, TCP11X2, PJVK, KATNB1, COL27A1, LMNB2, EHMT1, FPGT, TDO2, PORCN, SLC35E3, AMPD1, OR1S1,
AARD, COL5A3, CCDC18, AMBP, NR1H4, IKZF4, PIGH, ING2, SF3A3, TPH1, ACP1, SLC26A5, INSC, ANGPTL4, MRPL40, ZNHIT2, SLC6A2, NLN, CFL1, DNAH11, NUS1, RPS2, DIDO1, POLL, WASF1,
ABL1, BAZ1A, INTU, KRT84, ADGRG4, HSD17B7, THRB, FMO4, TESK1, CEP126, EGR2, GON4L, GSPT1, ANKRD34C, SNRNP200, RTP1, MTHFS, MAMSTR, MLF1, HAPLN1, RIPK2, NT5C2, TET2, SUDS3, GAS2L3,
MARCHF11, LRRFIP1, MRGPRX4, ZSWIM7, DTNBP1, POLR2G, IGF2R, TRUB1, DGKD, AK9, SETDB1, PEX11A, CCNY, ZNF382, FOXK2, URM1, SPSB1, MYO5C, SHCBP1L, CHRDL1, GAS2L1, LRRIQ1, DNTTIP2, CYB5R4, SCN10A,
OSBPL1A, ARMC10, HTR5A, CGGBP1, ZKSCAN1, CYP24A1, MSH3, POP5, DIP2C, OR13J1, SLC4A7, ITGA9, AKNAD1, RAD52, H1-0, GNG10, HYLS1, MGAT5B, TTLL8, PCGF3, TAF1B, SDHB, TYMP, POLE4, KCNH2,
GLT1D1, NAT8B, SNRNP48, RFX6, ZDHHC23, SNAP23, RALGPS1, CRISP1, SEMA3G, ATG16L1, TBC1D8B, AVL9, ZNF317, GIPR, RAPGEF4, COA4, CD84, PSMC2, CHERP, RNF217, ARHGEF6, TATDN3, MYL1, IFT46, EPPIN,
COG5, TMEM74, MYCBP, RHOF, ZC3H12A, DARS1, BORCS5, CREB1, CEP20, CSNK1A1, CLCN1, SMAGP, ARHGAP32, PIK3C3, C12orf60, C20orf173, CCL3L3, QTRT1, PSMD12, FSIP2, FARP1, TEDC1, SHLD1, TMEM127, ZNF846,
MSL2, IFNLR1, GFRAL, NOL4, GGPS1, ZBTB16, MED21, HAT1, FITM1, METTL4, DCAF11, APOBR, DYNC2I1, DDX20, ZFP82, ISCA2, RBM15, MRPL17, KHSRP, COX4I2, NPVF, BNC2, CLNK, RRP15, MBD2,
TOLLIP, KIAA0232, PIK3CB, PPP1R3A, HPS4, PPP1R2, MAPK1IP1L, RPA2, RAB7A, SMC6, NLRP3, PARP1, SSMEM1, SLC22A16, JMJD1C, BBOF1, SBK3, ERICH3, NXT2, INHBB, PKD1L2, SMTNL2, BOD1L1, CEP55, ASB1,
GABRA6, GCA, LEP, NDUFC1, SMAD1, RAB12, BRSK2, AKR7A2, ARK2N, TRMT112, TADA3, LRRC59, MGAT3, ZNF180, RAD18, UPF3A, SRSF9, SHROOM2, TRIM23, HMGXB4, AP3B1, OSM, MLIP, COG3, CSNK1D,
CLEC18B, DIPK2A, KLRB1, SOWAHB, DIPK1C, NUP107, EHD2, SATB2, AADACL4, LAYN, KRT75, PDS5A, ZPLD1, SRM, JAGN1, LONP1, LAMTOR3, SLC1A7, KRT82, OR1D2, EQTN, PAK1IP1, PSMA5, NUPR2, FBXW9,
SLC25A21, MITF, SIN3A, OVCA2, PLAA, MSH6, TRIM42, PRRX1, TYSND1, DTWD1, CSDE1, ADNP, MRPL11, ZNF865, PHYKPL, NET1, TMEM135, GRM6, DIO2, RNF216, DCAF6, TOR2A, TRIM8, SMCO2, BPNT1,
KDM5C, CHP2, CDC16, CSNK2A2, TNFSF15, DHX32, HGS, SLITRK4, TBX21, CCDC90B, WDR13, RCOR1, ZCWPW1, FAM107A, WTAP, PASK, MIEF1, EIF1B, CEP128, GTF2F1, EPG5, TLE2, NOM1, SPX, GUCY1A2,
FREM2, CHLSN, PGBD1, SNX12, THPO, SPAG16, CLEC11A, NALF1, ANKRD60, NACC1, MKKS, ATP5MF-PTCD1, SZT2, EIF4G3, RBBP5, NAV1, DCAF8, MEOX1, KCNQ4, POLR2A, SKA1, ITGA8, PEX10, PCM1, ZC3H12C,
PPDPF, STK11, DRC10, SUPT16H, PSTPIP1, SLC25A36, MTPAP, SCGB3A2, ZBTB35, ODAM, ATP6AP2, TSPAN5, PM20D1, WDTC1, BYSL, PBX2, NMRK2, KIF2B, CACTIN, ANKRD9, HACD1, RARB, RECQL5, TBC1D7, RPP40,
TP53INP2, CYP2C18, CTBP2, NCBP2, C12orf42, PCDHGA1, UQCR11, OSMR, CLVS2, GMNC, DDX47, SLC7A8, SLC35F3, ATXN7L1, TMUB2, WDR12, LGR4, LMF1, CFAP91, GPATCH8, PPIL6, HSPB6, CEP95, ABTB1, GRIPAP1,
FAM110D, PREB, LOC728637, CFAP299, PRDM16, PGK2, VIT, STARD3, SIT1, POLR2E, SLC35B4, EBF1, MIA, NCBP1, PTPMT1, PSMC3, NUP133, PKHD1L1, COMMD4, SNAI1, RPAIN, SEPHS2, MNT, MAP4K1, IRX6,
SYNJ2BP, DGUOK, MSRB3, PTK7, CCDC34, MAP2K7, C1orf115, GK, CCDC154, TRIM36, KCNK4, NUP153, CTBP1, ETNK2, MEGF9, PRKDC, IFNE, DDX6, NDRG4, SLC12A6, FUNDC1, MAP3K19, RPRD1A, METTL3, INSM2,
ADAMTS15, OR51I2, SCML4, RCOR2, ERC1, WDR73, LIMCH1, B3GNT7, TMEM33, TERF2, PRDM10, ATP5MC1, PRDM14, TEX13A, GNPTAB, LOC100506944, OSBPL8, KPNA2, DMRTA1, ADGRB1, RWDD1, DVL3, F11, HOXA7, GAL3ST2,
LRRC73, INTS11, ACSL4, SGPL1, BLTP3B, TPP2, EFNA2, EEF1D, KCNB2, LOC102288414, BANF2, LGALS3, FKTN, SLC25A40, WFDC1, NYAP2, EXOC3L4, ADRM1, WNK2, CNOT11, WSCD2, RNF19B, PRG3, GCC1, PNLIPRP1,
TAS2R10, BAP1, SP7, RBL2, CHD1L, PARP4, EML1, SLC16A9, PEX13, DCPS, CLPP, BMAL1, CFP, LNX1, RFXANK, SRPK2, SIK2, MAGEH1, PDP2, ZNF771, TMEM150C, SCYL3, ANKRD34A, EGR4, CYP26B1,
EMC2, RILP, FAAH, PIGO, LRP2, HOXD13, FSCN3, SLC2A6, DUS4L, ANKRD35, PTPRU, KERA, CRYBG2, SIRT4, UBE2L3, TYRP1
